# positive regulation of transmembrane receptor protein serine/threonine kinase signaling pathway (GO:0090100)

Organism: Danio rerio
Source: FishEnrichr library GO Biological Process 2018
Set type: genes annotated to a Gene Ontology biological process

Genes (51):
- twsg1b (twisted gastrulation BMP signaling modulator 1b)
- bmp7b (bone morphogenetic protein 7b)
- LOC100332902
- lft1 (lefty1)
- bmp16 (bone morphogenetic protein 16)
- gdf11 (growth differentiation factor 11)
- bmp7a (bone morphogenetic protein 7a)
- inha (inhibin subunit alpha)
- bmp5 (bone morphogenetic protein 5)
- mstnb (myostatin b)
- bmp6 (bone morphogenetic protein 6)
- gdf10a (growth differentiation factor 10a)
- mgaa (MAX dimerization protein MGA a)
- tll1 (tolloid-like 1)
- gdf6a (growth differentiation factor 6a)
- sfrp5 (secreted frizzled-related protein 5)
- lzts2a (leucine zipper, putative tumor suppressor 2a)
- bmp10 (bone morphogenetic protein 10)
- tgfb5 (transforming growth factor, beta 5)
- LOC100329520 (inhibin beta B chain)
- tgfb1a (transforming growth factor, beta 1a)
- ppp4cb (protein phosphatase 4, catalytic subunit b)
- snw1 (SNW domain containing 1)
- fbxl15 (F-box and leucine rich repeat protein 15)
- b4galt5 (beta-1,4-galactosyltransferase 5)
- gdf10b (growth differentiation factor 10b)
- spaw (southpaw)
- bmp4 (bone morphogenetic protein 4)
- gata6 (GATA binding protein 6)
- mstna (myostatin a)
- sfrp1a (secreted frizzled-related protein 1a)
- bmp8a (bone morphogenetic protein 8a)
- bmp2a (bone morphogenetic protein 2a)
- inhbab (inhibin subunit beta Ab)
- si:ch211-214j8
- hsp90ab1 (heat shock protein 90 alpha family class B member 1)
- bmp3 (bone morphogenetic protein 3)
- bmp2b (bone morphogenetic protein 2b)
- LOC101885590 (bone morphogenetic protein 7)
- tgfb2 (transforming growth factor, beta 2)
- ndr1 (nodal-related 1)
- acsl4a (acyl-CoA synthetase long chain family member 4a)
- tgfb3 (transforming growth factor, beta 3)
- inhbaa (inhibin subunit beta Aa)
- tgfb1b (transforming growth factor, beta 1b)
- admp (anti-dorsalizing morphogenic protein)
- tsc22d3 (TSC22 domain family, member 3)
- lft2 (lefty2)
- gdf6b (growth differentiation factor 6b)
- bmp15 (bone morphogenetic protein 15)
- ndr2 (nodal-related 2)
